GO term: trans-synaptic protein complex
Species: Danio rerio
Database: Gene Ontology annotations
Description: A protein complex that spans the synaptic cleft and has parts in both the pre- and post-synaptic membranes.
Identifier: GO:0098820
Parent terms: is a protein-containing complex
Aspect: cellular component
Evidence codes: IBA biological aspect of ancestor

Genes annotated directly: part of, IBA (4):
- nrxn1a (neurexin 1a)
- nrxn1b (neurexin 1b)
- nrxn3a (neurexin 3a)
- nrxn3b (neurexin 3b)
